Set: Hemoglobin SC disease
Species: Homo sapiens
Database: Enrichr library Rare Diseases GeneRIF Gene Lists
Set type: genes associated with a disease
Resource: https://www.ncbi.nlm.nih.gov/gene/about-generif

Genes (20):
TGFB1, SELP, SERPINF1, ICAM1, UGT1A1, MAPK8, VEGFA, ANXA1, F5, PRNP, MTHFR, F2, HBA1, HBB, HBA2, EDN1, TNFSF14, PON1, VCAM1, RBP4
